microRNA set: apicolateral plasma membrane (GO:0016327)
Species: Rattus norvegicus
Database: miEAA, GO Annotations indirect mature

microRNAs (1):
- rno-miR-200a-3p
